Organism: Homo sapiens
Source: Enrichr library DepMap CRISPR GeneDependency CellLines 2023
Set type: genes whose CRISPR knockout reduces the fitness of a cancer cell line
Resource: https://depmap.org/

Genes (333):
NFKBIA, RALGAPA1, COPS7A, EHMT2, ODF1, NFKBIE, CD5, CNOT2, PFAS, H2AC21, GSDMA, NSMCE4A, C9orf78, ZNF91, INTS14, RNF40, CARM1, MTSS1, SHC1, SSH2, SYNCRIP, SLC9A3, PSMB11, TRIP6, CEP55,
IL36A, CCDC85B, VKORC1L1, EIF3K, SLC25A28, AARD, DNAJA1, GLS, INTS10, SLX4, SEC61A2, SMARCA2, LIAS, CBLL1, CIT, NODAL, ITGB5, PRCC, TIPARP, PSTK, KRTAP17-1, FBLIM1, ADSS2, TBL1XR1, VMA21,
PRDX1, SLC7A5, KCTD10, RPIA, ADAMTSL4, QRSL1, HBS1L, ASCC3, CADM4, TOX4, USP30, FAM89B, OR4C46, TSC2, SSBP3, ATP13A1, DIP2B, TKT, SINHCAF, RAB6A, HUS1, CDIN1, MAL, NACA2, MRPL19,
KRT18, MZT2A, TEN1, PSMG1, SEPSECS, THOC6, LTBP3, TUBB4B, OR7G3, MAP1LC3B, RAB10, ZNF428, ASS1, TLCD1, MPRIP, SLC20A1, SPMIP6, RBM12, PCOLCE, SHLD2, JAZF1, JMJD6, PSME2, PITRM1, HOXD9,
WDR26, NAMPT, CDK2AP2, ZDHHC24, PNKP, TSEN34, SAFB, HLA-B, ZNF687, MDP1, REV3L, TMX2, COG4, CDKN1B, ZNF22, CHTF8, UBE3D, G6PD, LMOD3, TRIM46, GCLC, DGKD, MAEA, RITA1, LLPH,
CD3D, VPS4A, HNRNPF, CCDC144A, RFWD3, ANKMY2, PGLS, OLFML3, CMIP, PPARGC1B, FANCD2, BRMS1, IER3IP1, SLC3A2, HSPB7, RAB7A, KDSR, SDHAF2, RPRD1B, LAPTM4B, DLST, ATP2B1, VPS4B, NHEJ1, ENO1,
IMPDH2, NUP58, AVPR1A, UXS1, RNF168, USP15, ARMC6, SPIC, C16orf86, NOX1, MRPL3, RNF31, UBE2H, RPP25L, IGLON5, CYB5B, ALDH2, ARF6, VEZF1, SAP130, CSDE1, IPPK, HNRNPR, TRIP12, GATA3,
SOWAHC, DEPDC1, COASY, RSAD1, UBR5, CD58, PEX11B, AMPD1, SSBP1, VPS36, SPAG5, UBE2J2, ANKRD39, BRCA2, NFE2L3, YTHDF2, FANCM, PDCD6IP, MLX, CIP2A, GMNN, RTRAF, UFC1, AQP12B, OST4,
JUND, THAP12, TAGLN2, EVPLL, AIFM1, CUL2, INTS15, CNOT11, HOXA7, PIK3R4, MARCHF5, RCC1L, HK2, C12orf43, KDM8, BNIPL, C17orf58, KCTD5, SLC4A7, VOPP1, CLCC1, KMT5B, UGP2, CAND1, TACC3,
TTLL11, MRPS7, OR4S1, NSMCE2, LRRC37B, DLD, CCL7, DDN, TLN1, CHTOP, LUC7L2, RTTN, PDCL3, CCS, TXNRD1, TLE3, EIF5B, CIMIP2A, LCE1B, BECN1, ATRX, SIX1, TSC1, APRT, FPGS,
GOLGA6L6, NME2, HAPSTR1, NAA35, TOB1, PSME3, ZFC3H1, GTSE1, NUTM2A, GIGYF2, NPRL2, APEX2, MS4A8, ANKRD49, MRPS25, TPK1, PRUNE1, SECISBP2, SEPHS2, ENSA, SLC16A5, MYBL2, NBPF3, STEEP1, ICE2,
BARD1, STXBP3, KRTAP4-5, SVBP, FAAP20, SLC35D1, BET1, SFR1, ELOF1, RFK, PRDM10, FIS1, POLR2M, OVOL2, INTS13, ZC3H13, UAP1, LRRC57, GPR137, CASC3, ZNF658, H2AC8, STX4, UBB, ASB6,
GLMN, KHDC4, COIL, APC, HDLBP, TRIM28, C18ORF21, TM2D1, BTAF1, FAM91A1, OR8J1, MRPS9, THEM5, TMSB10, FLII, ATIC, PRB2, SETDB1, CHRNG, UBE2V1, MT2A, SLC25A5, EIF3L, PARP1, PXN,
EEFSEC, CEP131, CNOT9, LENG8, KNTC1, GET1, PHF12, SLC39A10

Gene list: SNU-1327
